Cells - Cultured Fibroblasts Female 20-29
Homo sapiens, Enrichr library GTEx Tissues V8 2023

Set type: genes expressed above or below average in a tissue or tissue sample
Resource: https://gtexportal.org/home/

Up-regulated or higher (100):
PSG5, SNAPC1, TRIAP1, FBN1, BRIX1, TIGAR, IGF2BP1, IKBIP, ECT2, PRIM2, SNAI2, TNFRSF10D, ULBP1, MME, PSAT1, TWIST2, PCDHGB4, FRMD6, DKK1, COL6A3, ABCE1, EMC1, CD109, SLC7A11, COA7,
TWIST1, VGLL3, ARSJ, CHAMP1, ADAMTS6, NT5E, LRP12, DCBLD2, PCDHGA12, PSG1, ITPRIPL2, TRNP1, STEAP1, UGGT1, PTRH2, FOSL1, HS3ST3A1, CALU, CCBE1, IL13RA2, KIF23, LOXL2, ADAM9, TRIB3, ALDH1L2,
SEC22B, NECTIN3, HS3ST3B1, TRMT6, IGF2BP2, SMG8, IGF2BP3, PHAX, CKAP4, ZNF281, FGF5, PLOD3, NIP7, RPF2, MSANTD3, SRP72, CCNA2, ASCC3, EIF2AK4, SRGAP1, GPX8, TPBG, PCDHGA11, XPOT, DSEL,
TRPA1, PTX3, FKBP14, LRRC59, LOX, PRKDC, LMNB2, TRAM2, ABL2, HOXC8, SLC1A5, WNT5A, GNPNAT1, SLC3A2, AZI2, STEAP1B, GPR176, C6orf120, RCN1, VASN, TNPO1, PRR16, TXNRD1, TMX3, RRS1
